Transcription factor: SIP4 (Sip4p)
Organism: Saccharomyces cerevisiae
Source: TFLink, small-scale evidence

Targets (11):
- ACS1 (acetate--CoA ligase 1): quantitative reverse transcription pcr [Yeastract]; PMID 26440109, 24170807
- ADH2 (alcohol dehydrogenase ADH2): quantitative reverse transcription pcr [Yeastract]; PMID 26440109, 24170807
- DAL5 (allantoate permease): reverse transcription pcr [Yeastract]; PMID 19104072, 24170807
- FBP1 (fructose 1,6-bisphosphate 1-phosphatase): electrophoretic mobility shift assay,quantitative reverse transcription pcr,reverse transcription pcr,tag visualisation by enzyme assay [Yeastract]; PMID 9843506, 26440109, 23733183, 24170807, 25123508, 11563983
- ICL1 (isocitrate lyase 1): chromatin immunoprecipitation array,electrophoretic mobility shift assay,quantitative reverse transcription pcr [Yeastract]; PMID 9843506, 12399584, 15343339, 24170807, 23733183
- MDH3 (malate dehydrogenase MDH3): quantitative reverse transcription pcr [Yeastract]; PMID 26440109, 24170807
- MLS1 (malate synthase MLS1): chromatin immunoprecipitation array,quantitative reverse transcription pcr [Yeastract]; PMID 15343339, 26440109, 24170807
- PCK1 (phosphoenolpyruvate carboxykinase PCK1): chromatin immunoprecipitation array,quantitative reverse transcription pcr,tag visualisation by enzyme assay [Yeastract]; PMID 12399584, 15343339, 26440109, 23733183, 24170807, 25123508
- PGI1 (glucose-6-phosphate isomerase): quantitative reverse transcription pcr [Yeastract]; PMID 26440109, 24170807
- SFC1 (Sfc1p): chromatin immunoprecipitation array,reverse transcription pcr [Yeastract]; PMID 25123508, 15343339, 24170807
- SIP4 (Sip4p): tag visualisation by enzyme assay [Yeastract]; PMID 9843506, 24170807
